NR4A3 (Homo sapiens): relations recorded in curated interaction databases

NR4A3 interacts with ADAMTSL4 (IntAct/BioGRID) [PMID 32296183]; ALPP (IntAct/BioGRID) [PMID 32296183]; BCL2 (IntAct) [PMID 30455429]; CDKN2D (IntAct/BioGRID) [PMID 32296183]; CHRD (IntAct/BioGRID) [PMID 32296183]; COPS5 (BIND/BioGRID/HPRD) [PMID 15604093]; CYP21A2 (IntAct/BioGRID) [PMID 32296183]; CYSRT1 (IntAct/BioGRID) [PMID 32296183]; DDX39A (BioGRID) [PMID 32393512]; E2F1 (BIND) [PMID 12808131]; EFEMP1 (IntAct/BioGRID) [PMID 32296183]; GNB1 (IntAct) [PMID 31585087]; HSD3B7 (IntAct/BioGRID) [PMID 32296183]; KDM5B (BioGRID) [PMID 19336002]; KIF2A (IntAct) [PMID 31585087]; KPRP (IntAct/BioGRID) [PMID 32296183]; KRTAP10-1 (BioGRID) [PMID 32296183]; KRTAP10-5 (IntAct/BioGRID) [PMID 32296183]; KRTAP10-8 (IntAct/BioGRID) [PMID 32296183]; KRTAP12-3 (IntAct/BioGRID) [PMID 32296183]; KRTAP12-4 (IntAct/BioGRID) [PMID 32296183]; KRTAP4-11 (IntAct/BioGRID) [PMID 32296183]; KRTAP4-2 (IntAct/BioGRID) [PMID 32296183]; KRTAP4-4 (IntAct/BioGRID) [PMID 32296183]; KRTAP5-11 (IntAct/BioGRID) [PMID 32296183].
NR4A3 interacts with KRTAP5-3 (IntAct/BioGRID) [PMID 32296183]; KRTAP5-6 (IntAct/BioGRID) [PMID 32296183]; KRTAP5-9 (IntAct/BioGRID) [PMID 32296183]; KRTAP6-3 (BioGRID) [PMID 32296183]; KRTAP9-2 (IntAct/BioGRID) [PMID 32296183]; KRTAP9-3 (IntAct/BioGRID) [PMID 32296183]; KRTAP9-8 (IntAct/BioGRID) [PMID 32296183]; LCE2B (IntAct/BioGRID) [PMID 32296183]; LCE2D (IntAct/BioGRID) [PMID 32296183]; MACO1 (IntAct/BioGRID) [PMID 32296183]; MAX (BIND) [PMID 12808131]; NECTIN2 (IntAct/BioGRID) [PMID 32296183]; NR3C1 (BioGRID) [PMID 31182584]; PCSK5 (IntAct/BioGRID) [PMID 32296183]; PIN1 (IntAct/BioGRID) [PMID 32296183]; RECK (BioGRID) [PMID 32296183]; RNF4 (BioGRID) [PMID 29180619]; RPS6KA1 (HPRD) [PMID 16223362]; SIX3 (IntAct/BioGRID/HPRD) [PMID 11173923, 12543801, 15523651]; SMOC1 (IntAct/BioGRID) [PMID 32296183]; TRIM28 (BioGRID) [PMID 19321449]; TSPAN4 (IntAct/BioGRID) [PMID 32296183]; UBE3A (IntAct/BioGRID) [PMID 32296183]; VASN (IntAct/BioGRID) [PMID 32296183]; VHL (HPRD) [PMID 18305400].
NR4A3 interacts with VIRMA (BioGRID) [PMID 29507755]; VWC2L (IntAct/BioGRID) [PMID 32296183]; ZNF330 (IntAct/BioGRID) [PMID 32296183].